GO term: negative regulation of neurogenesis
Species: Xenopus laevis
Database: Gene Ontology annotations
Description: Any process that stops, prevents, or reduces the frequency, rate or extent of neurogenesis, the generation of cells within the nervous system.
Identifier: GO:0050768
Synonyms: down regulation of neurogenesis; down-regulation of neurogenesis; downregulation of neurogenesis
Parent terms: is a negative regulation of cell development; is a regulation of neurogenesis; is a negative regulation of nervous system development
Regulates: negatively regulates neurogenesis
Child terms with annotated genes: negative regulation of neuroblast proliferation (2); negative regulation of gliogenesis (2); negative regulation of axonogenesis (1)
Aspect: biological process
Evidence codes: IEA electronic annotation; IEP expression pattern; IMP mutant phenotype; ISS sequence or structural similarity

Genes annotated directly (10):
- foxg1.L (forkhead box G1 L homeolog): acts upstream of or within, IMP PMID:9811573
- zic2.S (Zic family member 2 S homeolog): acts upstream of or within, ISS
- prtg.L (protogenin L homeolog): acts upstream of or within, IEA
- prtg.S (protogenin S homeolog): acts upstream of or within, IEA
- zic2.L (Zic family member 2 L homeolog): acts upstream of or within, IMP PMID:9634234
- hes2.L (hes family bHLH transcription factor 2 L homeolog): acts upstream of or within, IMP PMID:17008450
- cbfa2t2.L (CBFA2/RUNX1 translocation partner 2 L homeolog): acts upstream of or within, IEP PMID:12385752
- foxd3.S (forkhead box D3 S homeolog): acts upstream of or within, IMP PMID:11335115
- foxd3.L (forkhead box D3 L homeolog): acts upstream of or within, IMP PMID:11335115
- ventx1.L (VENT homeobox 1 gene 1 L homeolog): acts upstream of or within, IMP PMID:9405105

Further genes annotated to more specific terms (5):
rnf10.S, fgf13.L, mturn.S, pak3.L, tmem98.L
